Organism: Homo sapiens
Source: CellMarker 2.0
Tissue: Nasal polyp
Condition: normal

Marker genes (13):
- CCL23 (C-C motif chemokine ligand 23): experiment (PMID 33326802)
- CCL8 (C-C motif chemokine ligand 8): experiment (PMID 33326802)
- CCR1 (C-C motif chemokine receptor 1): experiment (PMID 33326802)
- CD163 (CD163 molecule): experiment (PMID 33326802)
- CD1C (CD1c molecule): experiment (PMID 33326802)
- CD200R1 (CD200 receptor 1): experiment (PMID 33326802)
- CD209 (CD209 molecule): experiment (PMID 33326802)
- CD300LF (CD300 molecule like family member f): experiment (PMID 33326802)
- CNR2 (cannabinoid receptor 2): experiment (PMID 33326802)
- F13A1 (coagulation factor XIII A chain): experiment (PMID 33326802)
- MARCO (macrophage receptor with collagenous structure): experiment (PMID 33326802)
- MRC1 (mannose receptor C-type 1): experiment (PMID 33326802)
- NLRP12 (NLR family pyrin domain containing 12): experiment (PMID 33326802)

Cell type: Myeloid cell, Nasal polyp
Cell Ontology: CL:0000763
Papers: Mechanisms and biomarkers of inflammatory endotypes in chronic rhinosinusitis without nasal polyps. The Journal of allergy and clinical immunology 2020 (PMID 33326802)
